GO term: tRNA N(6)-L-threonylcarbamoyladenine synthase activity
Species: Sus scrofa
Database: Gene Ontology annotations
Description: Catalysis of the reaction: L-threonylcarbamoyladenylate + adenine(37) in tRNA = AMP + N(6)-L-threonylcarbamoyladenine(37) in tRNA.
Identifier: GO:0061711
Synonyms: N(6)-L-threonylcarbamoyladenine synthase activity; t6A synthase activity
Parent terms: is a acyltransferase activity, transferring groups other than amino-acyl groups; is a catalytic activity, acting on a tRNA
Aspect: molecular function
Evidence codes: IEA electronic annotation

Genes annotated directly (2):
- OSGEP (O-sialoglycoprotein endopeptidase): enables, IEA
- OSGEPL1 (O-sialoglycoprotein endopeptidase like 1): enables, IEA
